Disease: Li-Fraumeni syndrome
Species: Homo sapiens
Database: Rat Genome Database disease ontology annotations
Description: A syndrome characterized by autosomal dominant inheritance of increased risk of developing several types of cancer, including breast cancer, osteosarcomata and soft tissue sarcomata.
Identifier: DOID:3012
Synonyms: LFS; Li-Fraumeni familiar cancer susceptibility syndrome; sarcoma, breast, leukaemia and adrenal gland syndrome; sarcoma, breast, leukemia, and adrenal gland (SBLA) syndrome; sarcoma family syndrome of Li and Fraumeni; SBLA syndrome
Parent terms: is a autosomal dominant disease; is a Hereditary Neoplastic Syndromes; is a DNA Repair-Deficiency Disorders
Child terms with annotated genes: Li-Fraumeni syndrome 1 (4); Li-Fraumeni syndrome 2 (1); Li-Fraumeni-Like Syndrome (1)
Evidence codes: EXP inferred from experiment; IAGP association of genotype and phenotype

Genes annotated directly (4):
- CDKN2A (cyclin dependent kinase inhibitor 2A): IAGP from ClinVar PMID:15705881
- TP53 (tumor protein p53): EXP from CTD PMID:25860607; IAGP from ClinVar; IAGP from ClinVar PMID:10029073; 117 more
- WRAP53 (WD repeat containing antisense to TP53): IAGP from ClinVar PMID:20522432
- CHEK2 (checkpoint kinase 2): EXP from CTD PMID:10617473; IAGP from ClinVar PMID:10617473; IAGP from ClinVar PMID:11719428; 6 more

Further genes annotated to more specific terms (2):
- SUPT16H (SPT16 homolog, facilitates chromatin remodeling subunit)
- THUMPD1 (THUMP domain 1 NAT10 acetyltransferase adaptor)
